# miR-433-3p (seed UCAUGAU)

Organism: Homo sapiens
Source: TargetScanHuman 8.0
Method: default predictions from seed matches in 3' UTRs; a lower score predicts stronger repression

Members: hsa-miR-433-3p AUCAUGAUGGGCUCCUCGGUGU

Cumulative weighted context++ score -0.4 or lower (26):
- TIA1 (TIA1 cytotoxic granule associated RNA binding protein)
- TBC1D19 (TBC1 domain family member 19)
- COX6B1 (cytochrome c oxidase subunit 6B1)
- MAPK8 (mitogen-activated protein kinase 8)
- ARMC1 (armadillo repeat containing 1)
- IGFBP1 (insulin like growth factor binding protein 1)
- FBXO48 (F-box protein 48)
- SLC17A5 (solute carrier family 17 member 5)
- MBD4 (methyl-CpG binding domain 4, DNA glycosylase)
- CCDC138 (coiled-coil domain containing 138)
- AP001652.1
- GPC5 (glypican 5)
- NR2F6 (nuclear receptor subfamily 2 group F member 6)
- LINC01619 (long independently transcribed non-coding RNA 1619)
- RBM7 (RNA binding motif protein 7)
- FERMT2 (FERM domain containing kindlin 2)
- GCLC (glutamate-cysteine ligase catalytic subunit)
- SMIM19 (small integral membrane protein 19)
- MACROH2A1 (macroH2A.1 histone)
- B4GALT3 (beta-1,4-galactosyltransferase 3)
- FLJ00388
- PCCB (propionyl-CoA carboxylase subunit beta)
- CYCS (cytochrome c, somatic)
- SPATA6L (spermatogenesis associated 6 like)
- ATP23 (ATP23 metallopeptidase and ATP synthase assembly factor homolog)
- SUCNR1 (succinate receptor 1)

Score from -0.4 to -0.2 (71):
ACAA2 ACAP2 ALDH1L1 AP3B1 CCAR1 CCDC93 CDC27 CDK17 CEP135 COX8A CYP4V2 DNAJC5 DUSP16 ENPP6 EXTL2 FBXW7 FSAF1 GALNT1 GAN GATA3 GEMIN5 GPATCH11 GRB2 GXYLT1 HBS1L
HIVEP1 HOXA1 HP1BP3 IFT56 LPCAT2 LSM11 LSM5 MAPK6 MIER1 MTURN MTX3 MXI1 NFYB NMT2 NUBPL PAK2 PIK3CB PLN PURB RALB RAP1A RECQL RHOQ SASS6 SESN3
SH3GLB1 SKP1 SLC25A46 SNX11 SORBS2 SREK1 SREK1IP1 SRFBP1 ST6GALNAC3 SYNCRIP TIPRL TLR10 TMEM216 TMEM33 TMEM94 TOP1 TTC13 YWHAG YY1 ZDHHC7 ZNF567

Score weaker than -0.2, or not scored (248):
CBX3 KLHL14 GPR137C FBXL13 EYA4 HNRNPU CLINT1 TNRC6B SAMD8 FBXO22 ZDHHC3 PPM1A NCKAP1 PREX1 CEP97 GLIS3 FBXO21 FOXO6 OMA1 FSD1L SAR1A VASH2 CDK8 MRRF SGIP1
NSD1 CTBS CRLF3 RBM17 SLC30A6 ARSG SMG5 MED1 HDLBP LAMC1 HINT3 PRR14L RBFOX3 PEX13 PRKCB AZIN1 CHD9 BRMS1L SLC35B2 RSBN1 DPH3 BPNT2 MAPK1IP1L HIF1A NUP35
MCTP1 KRAS STYX RSBN1L ENAH CHMP5 LEPROTL1 E2F3 FRMD4B SPARC SCAF1 GDPD5 UST CREBRF NAA11 GPR61 MN1 AZI2 ATP6V0A1 ANO5 TTLL7 PLEKHH2 PAPOLG UBE2D2 NUCKS1
TEF MAP3K2 CMTM4 GFRA3 FAM204A ILDR2 ATAD1 MYH9 YTHDF3 STAU2 RPS6KA6 CPSF2 DNAAF9 PAK4 CFTR KPNA1 STAG1 CENPP ABCC9 GINM1 PYGO1 MINDY2 DPY19L4 WWC3 KMT2A
SMAD2 SUPT7L ST8SIA4 SETD3 RPRD1A ERCC8 AHSA2P TENM1 HSP90B1 HIPK2 FOXN3 GNPTAB SFT2D2 ZNF704 WDR41 LRRC58 TGFBR1 UBE2QL1 NUP43 NADK2 CUL4A STRN ZNF317 SERBP1 HELB
STX3 CLCN6 CMTR2 INO80 POU4F1 ARIH2 PHEX CHST11 KATNAL1 CLVS2 ENY2 NAV1 CAMLG TDRD5 WDR45B POFUT4 CELF1 HECW2 ZNF397 USP6 INTS2 SMC1A CHL1 ZMIZ1 TNRC6C
LRRC4B RBM12 C1orf210 ARPC1B SNX27 RIC1 GAREM1 RNF24 STARD3NL DYNC1LI2 MSL2 PBRM1 HCN1 UHMK1 CLTC CNOT6 PTCHD4 RAD21 EPHA7 EPC2 UNC13A VPS13B STRBP BAMBI TENT4B
DENND4C ZC3H6 WNK3 SESTD1 NAA30 RSRC2 STOX2 ANKRD12 RPP14 IMPA1 TOGARAM2 CLYBL ACTC1 ZBTB20 SGMS2 ARK2N IPO7 CREB1 HOXA13 BLTP3B CACUL1 KPNA5 TASOR PDP2 KCNK15
MACC1 UBE2W YWHAZ CCDC144A PRPF38B COG5 ZNF862 AIFM1 ANKRD52 BRWD1 SLU7 NSL1 FAM76A ELOVL6 ZNF639 DPYSL3 CLIP1 RP11-644F5.10 SLC6A4 CCDC82 GTPBP10 HNRNPR NOTCH1 STK38 TET3
SNX1 DNAJB12 TMED5 IQGAP1 ZNF652 FAM222B HTR5A TRABD2B RAD9A PPARGC1A AC010441.1 USP15 BPTF QKI NEGR1 CLCN3 TSHR HOXA5 EPN2 ERBB4 VKORC1L1 LCOR TMX3
